Organism: Arabidopsis thaliana
Source: Gene Ontology annotations
Aspect: biological process
Evidence codes: IBA biological aspect of ancestor; IDA direct assay; IEA electronic annotation

Genes annotated directly (3):
- XYL4 (beta-D-xylosidase 4): acts upstream of or within, IDA PMID:15181203 | involved in, IEA; IBA
- ASD1 (alpha-L-arabinofuranosidase 1): acts upstream of or within, IDA PMID:15181203 | involved in, IBA
- XYL1 (alpha-xylosidase 1): acts upstream of or within, IDA PMID:15181203

Genes annotated directly: involved in, IEA; IBA (7):
AT1G78060, AT3G19620, AT5G09700, AT5G10560, BXL1, BXL2, BXL3

Genes annotated directly: involved in, IBA; IEA (6):
- AT1G10050 (glycosyl hydrolase family 10 protein / carbohydrate-binding domain-containing protein)
- AT2G14690 (Glycosyl hydrolase superfamily protein)
- AT4G08160 (glycosyl hydrolase family 10 protein / carbohydrate-binding domain-containing protein)
- AT4G33810 (Glycosyl hydrolase superfamily protein)
- AT4G33820 (Glycosyl hydrolase superfamily protein)
- RXF12 (glycosyl hydrolase family 10 protein / carbohydrate-binding domain-containing protein)

Genes annotated directly: involved in, IBA (4):
AT4G33830, AT4G38300, AT4G33860, ASD2

GO term: xylan catabolic process
The chemical reactions and pathways resulting in the breakdown of xylan, a polymer containing a beta-1,4-linked D-xylose backbone.
Identifier: GO:0045493
Synonyms: xylan breakdown; xylan catabolism; xylan degradation
Parent terms: is a xylan metabolic process; is a hemicellulose catabolic process
